Set: Human betacoronavirus 2c EMC/2012 ORF1ab (gene: orf1ab)
Species: Homo sapiens
Database: Enrichr library Virus-Host PPI P-HIPSTer 2020
Set type: human proteins that interact, or are predicted to interact, with a virus or viral protein
Resource: http://phipster.org/

Genes (47):
- HSPA5 (heat shock protein family A (Hsp70) member 5)
- STX6 (syntaxin 6)
- HSPA4 (heat shock protein family A (Hsp70) member 4)
- SIRT1 (sirtuin 1)
- HGS (hepatocyte growth factor-regulated tyrosine kinase substrate)
- ISG15 (ISG15 ubiquitin like modifier)
- HSP90AA1 (heat shock protein 90 alpha family class A member 1)
- YWHAQ (tyrosine 3-monooxygenase/tryptophan 5-monooxygenase activation protein theta)
- UBB (ubiquitin B)
- PFAS (phosphoribosylformylglycinamidine synthase)
- APOBEC3C (apolipoprotein B mRNA editing enzyme catalytic subunit 3C)
- UBA52 (ubiquitin A-52 residue ribosomal protein fusion product 1)
- SPTBN2 (spectrin beta, non-erythrocytic 2)
- NAGK (N-acetylglucosamine kinase)
- ING4 (inhibitor of growth family member 4)
- TERF1 (telomeric repeat binding factor 1)
- XPO6 (exportin 6)
- PCNA (proliferating cell nuclear antigen)
- CDK2 (cyclin dependent kinase 2)
- RB1 (RB transcriptional corepressor 1)
- SPTBN5 (spectrin beta, non-erythrocytic 5)
- SPTA1 (spectrin alpha, erythrocytic 1)
- TARS1 (threonyl-tRNA synthetase 1)
- MLH1 (mutL homolog 1)
- HSPA8 (heat shock protein family A (Hsp70) member 8)
- EGFR (epidermal growth factor receptor)
- YWHAH (tyrosine 3-monooxygenase/tryptophan 5-monooxygenase activation protein eta)
- ABI2 (abl interactor 2)
- YWHAE (tyrosine 3-monooxygenase/tryptophan 5-monooxygenase activation protein epsilon)
- UBC (ubiquitin C)
- AHCY (adenosylhomocysteinase)
- SQSTM1 (sequestosome 1)
- RBL1 (RB transcriptional corepressor like 1)
- YWHAG (tyrosine 3-monooxygenase/tryptophan 5-monooxygenase activation protein gamma)
- SUMO2 (small ubiquitin like modifier 2)
- APP (amyloid beta precursor protein)
- YWHAZ (tyrosine 3-monooxygenase/tryptophan 5-monooxygenase activation protein zeta)
- CHRNB1 (cholinergic receptor nicotinic beta 1 subunit)
- BAIAP2L1 (BAR/IMD domain containing adaptor protein 2 like 1)
- ARHGEF4 (Rho guanine nucleotide exchange factor 4)
- MACF1 (microtubule actin crosslinking factor 1)
- PSMD4 (proteasome 26S subunit ubiquitin receptor, non-ATPase 4)
- PSMD1 (proteasome 26S subunit, non-ATPase 1)
- CUL1 (cullin 1)
- FGB (fibrinogen beta chain)
- TP53 (tumor protein p53)
- RBL2 (RB transcriptional corepressor like 2)
